Organism: Sus scrofa
Source: Gene Ontology annotations
Aspect: molecular function
Evidence codes: IEA electronic annotation

Genes annotated directly (1):
- SLC18B1 (solute carrier family 18 member B1): enables, IEA

GO term: polyamine:proton antiporter activity
Enables the transfer of a solute or solutes from one side of a membrane to the other according to the reaction: H+(out) + polyamine(in) = H+(in) + polyamine(out).
Identifier: GO:0015312
Synonyms: polyamine:hydrogen antiporter activity
Parent terms: is a proton transmembrane transporter activity; is a polyamine transmembrane transporter activity; is a antiporter activity
